Kinase: AKT1 (AKT serine/threonine kinase 1)
Organism: Homo sapiens
Source: KEA3, BioGRID 2021 library
Content: binding partners from BioGRID

Interacting proteins (437):
SIRT1, ITPR1, NR4A1, PPP1CA, IGF1R, GAPDH, CDKN2C, CHEK1, ERBB2, PAK1, ARRB1, SKP2, PRKCZ, PTPN11, TMCC2, HK1, PIAS1, CCT5, MAP2K5, DLC1, RAF1, TRHDE, FKBP5, HIF1A, PLXNA1,
RNF115, PRKCQ, HSPA1A, LATS2, PA2G4, HSPB1, NEDD4, STUB1, MAP3K8, TUBB, CKB, PTPN3, CDC37, CCNF, CDH1, PDHB, HBB, PIAS2, GLIS2, IRAK1, SUPT6H, ENO2, PPP2CA, NFE2L2, TMEM126B,
CDKN1B, NPM1, NOTCH1, IQGAP1, NR2F2, CCT3, MAP3K5, MAPK8IP1, HSPA4, MESD, H2BC3, TRAF6, CEP76, SMAD7, NSD3, RPS6KA1, CLTC, TRIM15, PLEKHA4, ZHX1, BAD, SOX2, APPL1, MAP2K6, PPP1CB,
RPS6KB1, GFAP, TLR2, APP, ANXA2, SOX4, CREBBP, USP4, VHL, RAC1, KMT2D, GRIN2A, STK3, AKT2, COMMD1, CEP57L1, TRIB3, PICK1, CDKN1A, CCT6A, GAB2, SETDB1, HDAC3, AHSA1, LANCL2,
NF1, BPGM, TRAF4, CDK4, FBXO31, CTBP1, RICTOR, UCHL1, ACAT2, PLCG1, PSMB4, IGSF8, DAB2IP, RCN2, UBA52, ESR1, KDELR2, SLC9A1, TNK2, RASL10B, TUBA1A, MTA3, ENO1, BCL2L1, NSF,
PTPA, PIK3R1, USP8, PREX1, EIF4A1, TSC1, CHUK, BCL3, SMAD2, CASC3, THEM4, CCT4, CTNNB1, KAT2B, SMARCB1, AKT1, ARNT, CCT7, MAP2K3, IRS1, TOPBP1, TCP1, PDK1, CD81, UCK2,
PRKCB, JADE1, ATP1A1, EMSY, PIP5K1C, BAG2, EPSTI1, INTS3, MSH2, HSP90AB1, FLII, TCOF1, KLHL3, MAPKAP1, UBE2S, DDX5, FOXO1, SRR, TEK, IBTK, NGB, METTL1, CCNI, CYLD, TSC2,
KRT10, GSK3A, GABBR2, HSPA6, FANCD2, TNFRSF1A, PLP1, PPP3CA, SIRPA, CREB1, HSPA9, PIK3CA, ZRANB1, YWHAE, BECN1, HSP90B1, PIK3CB, SNCB, PPP2R1A, PKD1, MTUS2, FOXO3, EIF2AK3, PPIA, MARK2,
PLEKHO1, SIRT6, PPP1CC, ZDHHC18, TBC1D4, PINK1, YWHAZ, LDHA, RASSF1, UBR5, MAPK9, SNAI1, NTRK1, FOXO4, NFKBIA, MTCP1, FZR1, AR, EP300, CDK6, KANK1, ITPR3, HSP90AB3P, TEAD2, NOS3,
THRSP, LRRK2, PKN2, FUS, ACTA1, TTC3, ATP6V0A2, EEF1G, GJA1, RASD2, AGR3, S100A14, FANCI, SH3RF1, SKI, PDZK1, CTNNA1, TCL1B, ILK, CDKN1C, CTDSP2, VCP, CDKN2B, OSGIN1, SMARCC1,
IMPDH2, USP1, YWHAG, DSG1, RPS27A, BAIAP2L1, IKBKG, UBC, FGFR1, SYTL1, ACTB, CALM1, TP53, CD44, FHL1, WFS1, EGFR, KAT2A, PFKP, EGLN1, PLXNB1, RPE, PRKDC, MAP3K11, MATK,
GATA2, VIM, NOP56, HSPA5, IWS1, FASN, IL13RA2, PEBP1, PTEN, ACAP1, ARFIP2, CUL1, PFKFB1, MST1R, PDGFRA, EPHA2, CCT2, CNOT9, CAMK2A, DSP, H2BC21, NCF2, CBLC, BAIAP2, CCDC88A,
MTOR, TCL1A, FAM110C, MRC2, TBK1, PPM1A, MAPK14, MYH9, TRIM13, GATA1, SMARCC2, ATRX, CCNE1, TBC1D7, RGCC, NOL4, PPL, DCTN1, XAF1, TPM2, CCND2, FGFR4, PDPK1, FANCA, STK4,
BRAF, SP3, XIAP, PHB2, BEX1, EIF4EBP1, ASXL1, ALYREF, CAPN1, NRAS, ZNF691, IRF3, CDKN2A, SNCA, STK11, ZDHHC23, RPTOR, SFN, DNMT1, TFF1, CSK, UBB, DDIT4L, SMAD4, ALDOA,
HSPA8, NCOR2, GRB10, WNK4, SULT4A1, CARHSP1, PI4K2B, CAMK2D, BUB1, CLIP3, CD2AP, AKTIP, FBXW7, RARA, MLH3, HDAC6, MYC, PSMC5, HSP90AA1, GSK3B, BLVRA, MDM2, MXD1, MAPKAPK2, CSNK2A1,
SSH1, SMAD3, PDE3A, LTB4R2, DUSP13B, TRMT2B, AKT1S1, MAPT, NHERF1, MAP2K4, RNF11, CLASP2, APOH, NF2, AGAP2, MDH1, KAT6A, PYGO2, AURKA, ITGB3, ERBB3, ST14, PKD2, PTGDS, BRCA1,
NCOA4, EZH2, GNB1, TERT, DNAJB1, SERTAD4, TPM4, SERPINB5, IL24, PTK2, ANXA2P2, RSL1D1, HNRNPH1, SLC25A3, ARAF, GET4, CABLES1, PMS2, SRC, SRPK2, SP1, BCL10, MAPK8, ARRB2, CLK2,
BABAM1, GDA, PHLPP1, ZFP36L1, FAF1, AKT3, CCT8, MUL1, CHFR, TERF2IP, YBX1, IKBKB
